Phenotype: decreased body mass index
Species: Mus musculus
Database: Mouse Genome Informatics, Mammalian Phenotype annotations of single-gene genotypes
Description: less than normal average of a measure of weight for height
Identifier: MP:0006086
Synonyms: decreased BMI; reduced BMI; reduced body mass index
Parent terms: is a abnormal body mass index

Genes whose perturbation gives this phenotype (21):
- Cisd2 (CDGSH iron sulfur domain 2): Cisd2<tm1Tfts>/Cisd2<tm1Tfts> PMID:19451219
- Cldn12 (claudin 12): Cldn12<tm1.1(KOMP)Vlcg>/Cldn12<tm1.1(KOMP)Vlcg> PMID:31511021
- Clstn3 (calsyntenin 3): Clstn3<tm1b(EUCOMM)Hmgu>/Clstn3<tm1b(EUCOMM)Hmgu> PMID:32382066
- Enam (enamelin): Enam<abte>/Enam<+> PMID:22813216; Enam<Abte2>/Enam<+> PMID:22813216
- Gatm (glycine amidinotransferase (L-arginine:glycine amidinotransferase)): Gatm<tm1.1Isb>/Gatm<tm1.1Isb> PMID:23026748
- Gnas (GNAS complex locus): Gnas<tm1Lsw>/Gnas<+> PMID:10712433
- Gpd2 (glycerol phosphate dehydrogenase 2, mitochondrial): Gpd2<tm1Lbr>/Gpd2<tm1Lbr> PMID:12093799
- Htr2c (5-hydroxytryptamine (serotonin) receptor 2C): Htr2c<tm1Knk>/Htr2c<tm1Knk> PMID:19036977; Htr2c<tm1Knk>/Y PMID:19036977
- Lpar1 (lysophosphatidic acid receptor 1): Lpar1<tm1Mcox>/Lpar1<tm1Mcox> PMID:14697676
- Pfas (phosphoribosylformylglycinamidine synthase (FGAR amidotransferase)): Pfas<Sofa-2J>/Pfas<+> PMID:26234751; Pfas<Sofa-4J>/Pfas<+> PMID:26234751
- Pparg (peroxisome proliferator activated receptor gamma): Pparg<tm1.1Auw>/Pparg<tm1.1Auw> PMID:19117549
- Prcp (prolylcarboxypeptidase (angiotensinase C)): Prcp<Gt(KST302)Byg>/Prcp<Gt(KST302)Byg> PMID:19620781
- Prep (prolyl endopeptidase): Prep<Gt(RRM213)Byg>/Prep<Gt(RRM213)Byg> PMID:19564876
- Ptp4a3 (protein tyrosine phosphatase 4a3): Ptp4a3<tm1.1Geh>/Ptp4a3<tm1.1Geh> PMID:23555575
- Pycr2 (pyrroline-5-carboxylate reductase family, member 2): Pycr2<tm1.1Brre>/Pycr2<tm1.1Brre> PMID:32330411
- Samd4 (sterile alpha motif domain containing 4): Samd4<m1Btlr>/Samd4<m1Btlr> PMID:24799716
- Sdc3 (syndecan 3): Sdc3<tm1Rau>/Sdc3<tm1Rau> PMID:15520868
- Slc2a4 (solute carrier family 2 (facilitated glucose transporter), member 4): Slc2a4<tm1Mch>/Slc2a4<tm1Mch> PMID:11788366
- Slc6a8 (solute carrier family 6 (neurotransmitter transporter, creatine), member 8): Slc6a8<tm1e(KOMP)Wtsi>/Y PMID:30013483
- Smc6 (structural maintenance of chromosomes 6): Smc6<tm1.1Arln>/Smc6<tm1.1Arln> PMID:23518413
- Twsg1 (twisted gastrulation BMP signaling modulator 1): Twsg1<tm1Dgen>/Twsg1<tm1Dgen>
